embryonic/larval A1-7 pleural external apodeme
Drosophila melanogaster, Alliance of Genome Resources curated wild-type expression

Intrasegmental apodeme that is the attachment site of the lateral transverse muscles LT1-3 (also known as pleural external muscles).

Identifier: FBbt:00007588
Synonyms: petapo
Parent terms: is a larval abdominal apodeme; is a embryonic/larval intrasegmental apodeme; part of larval abdominal segment A1-7

Genes expressed here (1):
- betaTub56D (beta-Tubulin at 56D): (embryonic stage 15, in situ reporter) PMID:8408299; (embryonic stage 17, in situ reporter) PMID:8408299; 2 more
